GO term: obsolete D-amino acid metabolic process
Species: Candidozyma auris
Database: Gene Ontology annotations
Description: OBSOLETE. The chemical reactions and pathways involving D-amino acids, the D-enantiomers of amino acids.
Identifier: GO:0046416
Synonyms: D-amino acid metabolism
Aspect: biological process
Evidence codes: IEA electronic annotation

Genes annotated directly: acts upstream of or within, IEA (4):
- B9J08_002089
- B9J08_004263
- B9J08_004666
- B9J08_005061
